Disease: spermatogenic failure 56
Species: Mus musculus
Database: Rat Genome Database disease ontology annotations
Description: A spermatogenic failure characterized by male infertility due to multiple morphologic abnormalities of the flagella with severely reduced sperm motility that has material basis in homozygous or compound heterozygous mutation in the DNAH10 gene on chromosome 12q24.31.
Identifier: DOID:0112336
Synonyms: DNAH10-RELATED CONDITION; SPGF56
Parent terms: is a autosomal recessive disease; is a spermatogenic failure
Evidence codes: IAGP association of genotype and phenotype; ISO sequence orthology

Genes annotated directly (1):
- Dnah10 (dynein, axonemal, heavy chain 10): IAGP from MouseDO; ISO from OMIM; ISO from ClinVar PMID:25741868
